Organism: Candida albicans SC5314
Source: Candida Genome Database phenotype annotations

Genes whose perturbation gives this phenotype (2):
- SKN7 (kinase-regulated stress-responsive transcription factor): null, homozygous diploid, classical genetics PMID:28752552
- SRR1 (Srr1p): null, homozygous diploid, classical genetics PMID:22164221

Phenotype: hyperosmotic stress resistance: normal (sodium chloride)
Parent terms: is a hyperosmotic stress resistance: normal
